GO term: L-glutamine catabolic process
Species: Danio rerio
Database: Gene Ontology annotations
Description: The chemical reactions and pathways resulting in the breakdown of L-glutamine.
Identifier: GO:0006543
Synonyms: glutamine breakdown; glutamine catabolism; glutamine degradation
Parent terms: is a L-glutamine metabolic process; is a amino acid catabolic process; is a proteinogenic amino acid catabolic process
Aspect: biological process
Evidence codes: IBA biological aspect of ancestor

Genes annotated directly (3):
- gls2a (glutaminase 2a (liver, mitochondrial)): involved in, IBA
- glsa (glutaminase a): involved in, IBA
- glsb (glutaminase b): involved in, IBA
